Set: PMC8013731 F8
Species: Homo sapiens
Database: Enrichr library PFOCR Pathways 2023
Study: PMC8013731
Set type: genes read from a pathway figure of a published paper
Resource: https://pfocr.wikipathways.org/

Genes (15):
- CD14 (CD14 molecule)
- CD40 (CD40 molecule)
- CPO (carboxypeptidase O)
- CTSK (cathepsin K)
- FADD (Fas associated via death domain)
- IRAK4 (interleukin 1 receptor associated kinase 4)
- LBP (lipopolysaccharide binding protein)
- MAK (male germ cell associated kinase)
- RAC1 (Rac family small GTPase 1)
- TAB2 (TGF-beta activated kinase 1 (MAP3K7) binding protein 2)
- TLR2 (toll like receptor 2)
- TLR3 (toll like receptor 3)
- TNF (tumor necrosis factor)
- TOLLIP (toll interacting protein)
- TRA (T cell receptor alpha locus)
